# MP:0003104 acrania

Organism: Mus musculus
Source: Enrichr library MGI Mammalian Phenotype 2017
Set type: genes associated with a phenotype

Genes (10):
Scube1, Hhat, Apc, Tfap2a, Tcof1, Foxh1, Marcks, Hic1, Lmo4, Frem2
